# EMBELIN

Organism: Homo sapiens
Source: Harmonizome dataset DGIdb Drug Targets 2026
Set type: drug
Association: protein-drug associations by data aggregation and curation
Measurement: association by data aggregation

A hydroxybenzoquinone that is 1,4-benzoquinone substituted by hydroxy groups at positions 2 and 5 and an undecyl group at position 3. Isolated from, Lysimachia punctata and Embelia ribes, it exhibits antimicrobial, antineoplastic and inhibitory activity towards hepatitis C protease. (Chemical Entities of Biological Interest Ontology, CHEBI_4778)

Genes (15):
- GPR84 (G protein-coupled receptor 84)
- ALOX12 (arachidonate 12-lipoxygenase, 12S type)
- PIN1 (peptidylprolyl cis/trans isomerase, NIMA-interacting 1)
- ALOX15B (arachidonate 15-lipoxygenase type B)
- ALOX15 (arachidonate 15-lipoxygenase)
- PLK1 (polo like kinase 1)
- HPGD (15-hydroxyprostaglandin dehydrogenase)
- KDM4E (lysine demethylase 4E)
- ALDH1A1 (aldehyde dehydrogenase 1 family member A1)
- HSD17B10 (hydroxysteroid 17-beta dehydrogenase 10)
- CYP2C9 (cytochrome P450 family 2 subfamily C member 9)
- MAPT (microtubule associated protein tau)
- KDM4A (lysine demethylase 4A)
- TP53 (tumor protein p53)
- CYP2D6 (cytochrome P450 family 2 subfamily D member 6 (gene/pseudogene))

Link: https://dgidb.org/results?searchType=drug&searchTerms=EMBELIN
